Organism: Homo sapiens
Source: Harmonizome dataset Reactome Pathways 2024
Set type: pathway
Association: protein-pathway associations from curated pathways
Measurement: association by literature curation

Genes (15):
NRAS, EGFR, HRAS, GRB2, CDC37, PIK3CA, SOS1, SHC1, PLCG1, KRAS, PIK3R1, HSP90AA1, EGF, GAB1, CBL

Set: Signaling by EGFRvIII in Cancer
Link: https://reactome.org/PathwayBrowser/#/R-HSA-5637812
